microRNA set: GO0048839 inner ear development
Species: Mus musculus
Database: miEAA, miRWalk GO mature

microRNAs (33):
- mmu-miR-190a-5p
- mmu-let-7b-5p
- mmu-miR-324-3p
- mmu-miR-16-5p
- mmu-miR-7b-5p
- mmu-miR-541-5p
- mmu-miR-1a-3p
- mmu-miR-181a-5p
- mmu-miR-155-5p
- mmu-miR-9-5p
- mmu-miR-34a-5p
- mmu-miR-17-5p
- mmu-miR-30d-5p
- mmu-miR-30e-5p
- mmu-let-7d-5p
- mmu-miR-34b-5p
- mmu-miR-758-3p
- mmu-miR-19b-3p
- mmu-miR-301b-3p
- mmu-miR-495-3p
- mmu-miR-26a-5p
- mmu-miR-362-5p
- mmu-miR-425-5p
- mmu-miR-206-3p
- mmu-miR-124-3p
- mmu-miR-15a-5p
- mmu-miR-30a-5p
- mmu-miR-503-5p
- mmu-miR-29b-3p
- mmu-miR-149-5p
- mmu-miR-381-3p
- mmu-miR-223-3p
- mmu-miR-29a-3p
